ILOPERIDONE
Homo sapiens, Harmonizome dataset DGIdb Drug Targets 2026

Link: https://dgidb.org/results?searchType=drug&searchTerms=ILOPERIDONE
Set type: drug
Association: protein-drug associations by data aggregation and curation
Measurement: association by data aggregation

Genes (17):
NUBPL CELF4 CERKL CNTF NRG3 HTR6 HTR7 DRD2 HTR2C HTR2A HTR1A DRD3 ADRA2C ADRA1A DRD1 HRH1 CYP2D6
